Disease: glucocorticoid deficiency 5
Species: Homo sapiens
Database: Rat Genome Database disease ontology annotations
Description: A familial glucocorticoid deficiency that has material basis in homozygous mutation in the TXNRD2 gene on chromosome 22q11.
Identifier: DOID:0061244
Synonyms: GCCD5; TXNRD2-related condition
Parent terms: is a autosomal recessive disease; is a familial glucocorticoid deficiency; is a Adrenal Insufficiency
Evidence codes: IAGP association of genotype and phenotype

Genes annotated directly (1):
- TXNRD2 (thioredoxin reductase 2): IAGP from ClinVar; IAGP from OMIM; IAGP from ClinVar PMID:16199547; 3 more
